# TIF1

Organism: Saccharomyces cerevisiae
Source: YeastEnrichr library PPI Hubs BioGRID 2018
Set type: interaction partners of the named gene

Genes (66):
RRP36 TIF4632 BMH2 ECM29 KOG1 HRD1 CDC28 KAP123 GIS2 RPF2 TMA108 SSB1 RPN11 BRE5 TIF4631 RVB2 UFD4 HSP82 SBP1 VID24 GAL4 SPO12 UBP3 DED1 YLF2
PIN4 TIF3 DHH1 JSN1 PUF2 TAF5 BMH1 PSK2 MED7 SMT3 PUF3 CRM1 URA7 TAF6 FAP7 FES1 URA2 YGR054W GCN5 SPT7 KAP120 SSB2 TMA46 BFR1 AHA1
TIF2 SCP160 EST1 TRX2 SKP1 MPT5 TOM1 SSA1 KRE33 RVB1 CDC33 TAF12 UBP8 SRO9 MMS22 TPS1
